triterpenoid biosynthetic process
Dictyostelium discoideum, Gene Ontology annotations

The chemical reactions and pathways resulting in the formation of triterpenoid compounds, terpenoids with six isoprene units.

Identifier: GO:0016104
Synonyms: triterpenoid anabolism; triterpenoid biosynthesis; triterpenoid formation; triterpenoid synthesis
Parent terms: is a triterpenoid metabolic process; is a terpenoid biosynthetic process
Aspect: biological process
Evidence codes: IEA electronic annotation

Genes annotated directly (1):
- cas1 (cycloartenol synthase): involved in, IEA
